Organism: Homo sapiens
Source: Human Phenotype Ontology gene annotations

Genes with this phenotype in their diseases (6):
- GAN (gigaxonin): Giant axonal neuropathy (ORPHA:643, very frequent)
- PADI3 (peptidyl arginine deiminase 3): uncombable hair syndrome 1 (OMIM:191480)
- PORCN (porcupine O-acyltransferase): Focal dermal hypoplasia (ORPHA:2092, occasional)
- TCHH (trichohyalin): uncombable hair syndrome 3 (OMIM:617252, 1/1)
- TGM3 (transglutaminase 3): uncombable hair syndrome 2 (OMIM:617251)
- TP63 (tumor protein p63): Rapp-Hodgkin syndrome (OMIM:129400)

Phenotype: Pili canaliculi
A characteristic triangular, kidney- or heat-shaped diameter of hair shafts with typical longitudinal canalicular deformation as observable by scanning electron microscopy.
Identifier: HP:0002235
Parent terms: is a Abnormal hairshaft morphology
